Organism: Homo sapiens
Source: Harmonizome dataset TISSUES Text-mining Tissue Protein Expression Evidence Scores
Set type: tissue
Association: protein-tissue associations from automated text-mining of biomedical literature
Measurement: association by text-mining

Genes (145):
TG, TSHR, LGALS3, CALCA, RET, PAX8, CTNS, TPO, PTH, DDI2, SMUG1, GNAS, LSM7, TRH, OTUD1, TNS1, CITED1, TFF3, HRAS, SLC5A5, KRT19, SYNGR2, LHPP, MIR197, PTCH1,
NIBAN1, SLC5A8, ECM1, DNAAF11, MPPED2, CHGA, MIR221, STT3A, NRAS, TERT, KRAS, MIR190A, NKX2-1, TMPRSS4, PCSK2, IGF1, MIR222, GSTO1, SEM1, MEMO1, QPCT, SYP, MIR187, DAPK1, ATG4C,
PGK1, ZNF165, GDF15, FOXE1, HK3, LYPD1, CHST14, HMGA2, TCIM, PTEN, ADAMTS8, ENO2, GMDS, ZNHIT2, PPARG, MIR130B, THY1, SLC26A4, USH2A, TNFSF8, FCGBP, CELA2A, HSD11B2, NTRK1, IYD,
TTN, KLHL21, WDR1, FBXO2, PPP3R1, HAUS3, ST6GAL1, SERP1, MIRLET7E, AKAP9, ARG2, NUMBL, DNPEP, HLTF, VILL, RGS6, MET, QPRT, RGS10, FGF13, PGRMC1, PGPEP1, GAGE1, TRIB1, MUC1,
NASP, SLC5A7, ADGRG1, TP53, RAD9A, SPAG7, TIMP3, MRC2, ACAP3, MCM5, RGS3, GNPDA1, TPT1, PCNA, ARRB1, SEPTIN7, DUOX1, GAGE12I, ACOT13, MIR100, GNB3, DUOX2, SHD, FCN3, FOSL1,
RAB2A, KCNE3, HBA1, EPS8, PER2, HBA2, VEGFA, ST3GAL1, EFNB2, SHC1, SST, IL31, GSTP1, NCAM1, BIRC5, SSTR2, MED1, CDKN2C, NHS, APOC1

Gene set: thyroid nodule
Pathological nodule in the thyroid gland, often filled with colloid; some are indicative of adenoma or carcinoma. (BRENDA Tissue and Enzyme Source Ontology, BTO_0002617)
